Organism: Rattus norvegicus
Source: Rat Genome Database disease ontology annotations
Evidence codes: ISO sequence orthology

Genes annotated directly (2):
- Ift140 (intraflagellar transport 140): ISO from ClinVar PMID:25741868
- Foxc1 (forkhead box C1): ISO from CTD; ISO from OMIM; ISO from ClinVar PMID:11170889

Disease: anterior segment dysgenesis 3
An anterior segment dysgenesis that has material basis in heterozygous mutation in the FOXC1 gene on chromosome 6p25.
Identifier: DOID:0080608
Synonyms: ASGD3; FOXC1-RELATED ANTERIOR SEGMENT DYSGENESIS; glaucoma iridogoniodysplasia, familial; IGDA; IRID 1; IRID1
Parent terms: is a autosomal dominant disease; is a anterior segment dysgenesis; is a glaucoma
